pan (pangolin)
Drosophila melanogaster, TFLink, small- and large-scale evidence

Targets (10):
- slp1 (sloppy paired 1)
- eve (even skipped)
- Ugt37D1 (UDP-glycosyltransferase family 37 member D1)
- ct (cut)
- Ser (Serrate)
- Tig (Tiggrin)
- Dll (Distal-less)
- CycE (Cyclin E)
- dpp (decapentaplegic)
- oc (ocelliless)
